# external cellular layer

Organism: Danio rerio
Source: Alliance of Genome Resources curated wild-type expression
Aspect: zebrafish anatomy

Portion of tissue which is located between the glomerular layer and internal cellular layer of the olfactory bulb, and contains large mitral cells whose efferent axons form most of the lateral and medial olfactory tracts. From Neuroanatomy of the Zebrafish Brain.

Genes expressed here (10):
- cadm2a (cell adhesion molecule 2a): (Adult, RNA in situ) PMID:18095341
- cadm3 (cell adhesion molecule 3): (Adult, RNA in situ) PMID:18095341
- creb1a (cAMP responsive element binding protein 1a): (Adult, immunohistochemistry) PMID:17531969
- dre-mir-153a (microRNA 153a): (Adult, RNA in situ) PMID:17711588
- prl2 (prolactin 2): (Adult, RNA in situ) PMID:19584915
- rbfox1 (RNA binding fox-1 homolog 1): (Adult, RNA in situ) PMID:38374212
- slc2a3a (solute carrier family 2 member 3a): (Adult, RNA in situ) PMID:31507372
- spred2b (sprouty related EVH1 domain containing 2b): (Adult, RNA in situ) PMID:27427471
- st8sia2 (ST8 alpha-N-acetyl-neuraminide alpha-2,8-sialyltransferase 2): (Adult, RNA in situ) PMID:18095350
- st8sia4 (ST8 alpha-N-acetyl-neuraminide alpha-2,8-sialyltransferase 4): (Adult, RNA in situ) PMID:18095350

Identifier: ZFA:0000352
Synonyms: stratum cellulare externum bulbi olfactorii
Parent terms: is a anatomical entity; is a portion of tissue; part of olfactory bulb
